Organism: Oryza sativa
Source: Plant Cell Marker DataBase (part 2 of 3)
Tissue: root

Markers, scrna-seq evidence, continued:
LOC_Os06g39624, LOC_Os12g02310, LOC_Os12g31780, LOC_Os08g10608, LOC_Os02g49870, LOC_Os01g12650, LOC_Os01g08700, LOC_Os07g26700, LOC_Os03g46060, LOC_Os01g61670, LOC_Os08g02400, LOC_Os08g33820, LOC_Os03g49510, LOC_Os06g27770, LOC_Os01g63060, LOC_Os04g56690, LOC_Os03g51530, LOC_Os07g07410, LOC_Os08g15296, LOC_Os09g21380, LOC_Os09g20024, LOC_Os07g34589, LOC_Os06g50900, LOC_Os01g40690, LOC_Os07g48830,
LOC_Os08g10100, LOC_Os08g30790, LOC_Os03g03130, LOC_Os05g46620, LOC_Os02g37060, LOC_Os01g48690, LOC_Os03g55220, LOC_Os03g40670, LOC_Os03g19220, LOC_Os01g68480, LOC_Os02g36880, LOC_Os08g02700, LOC_Os01g19400, LOC_Os01g65920, LOC_Os04g34170, LOC_Os02g13100, LOC_Os04g55930, LOC_Os01g71970, LOC_Os01g63800, LOC_Os03g55320, LOC_Os10g13850, LOC_Os03g22010, LOC_Os01g49380, LOC_Os04g38410, LOC_Os01g03390,
LOC_Os11g41150, LOC_Os09g24980, LOC_Os11g37730, LOC_Os04g35290, LOC_Os01g58220, LOC_Os01g65090, LOC_Os10g21398, LOC_Os01g08380, LOC_Os03g50580, LOC_Os10g14011, LOC_Os08g02630, LOC_Os03g04310, LOC_Os07g39220, LOC_Os03g48930, LOC_Os04g57380, LOC_Os03g07570, LOC_Os02g40840, LOC_Os11g13880, LOC_Os12g04440, LOC_Os05g48010, LOC_Os05g50840, LOC_Os11g09010, LOC_Os01g59870, LOC_Os12g32190, LOC_Os11g43320,
LOC_Os05g40300, LOC_Os05g02520, LOC_Os01g01620, LOC_Os07g08340, LOC_Os03g51600, LOC_Os02g06720, LOC_Os01g06440, LOC_Os03g11440, LOC_Os06g38940, LOC_Os01g63890, LOC_Os05g35444, LOC_Os08g40500, LOC_Os05g29974, LOC_Os03g04590, LOC_Os03g14530, LOC_Os12g09280, LOC_Os01g05140, LOC_Os05g13904, LOC_Os11g26910, LOC_Os05g03030, LOC_Os08g34984, Os05g0417700, LOC4323864, LOC_Os01g32460, LOC_Os07g05620,
LOC_Os09g35960, LOC_Os01g18210, LOC_Os03g08080, LOC_Os10g28240, LOC_Os02g51850, LOC_Os05g38740, LOC_Os06g09679, LOC_Os12g05440, LOC_Os01g37200, LOC_Os03g10080, LOC_Os01g55770, LOC_Os11g27799, LOC_Os04g35534, LOC_Os08g32080, LOC_Os02g25060, LOC_Os04g30030, LOC_Os03g11960, LOC_Os03g13460, LOC_Os06g35730, LOC_Os03g63554, LOC_Os03g18820, LOC_Os02g34650, LOC_Os01g04050, LOC_Os06g03520, LOC_Os09g36320,
LOC_Os01g60110, LOC_Os04g45590, LOC_Os07g04840, LOC_Os02g52880, LOC_Os06g04210, LOC_Os12g32580, LOC_Os05g46840, LOC_Os11g32500, LOC4330051, LOC_Os07g40940, LOC_Os02g15880, LOC_Os01g58039, LOC_Os02g46650, LOC_Os02g36870, LOC_Os04g14150, LOC_Os07g08760, LOC_Os08g44210, LOC_Os06g09450, LOC_Os04g31040, LOC4334805, LOC_Os09g02770, LOC4334572, LOC_Os09g39180, LOC_Os03g63480, LOC_Os04g53220,
LOC_Os01g62584, LOC_Os09g38320, LOC_Os05g33620, LOC_Os03g54100, LOC_Os01g67220, LOC_Os01g57770, LOC_Os02g06700, LOC_Os01g46290, LOC_Os11g05860, LOC_Os04g37480, LOC_Os02g41860, LOC_Os07g08410, LOC_Os07g41460, LOC_Os06g45440, LOC4324853, LOC_Os01g48830, LOC_Os03g60920, LOC_Os08g16570, LOC_Os01g10400, LOC_Os05g43252, LOC_Os01g18050, LOC_Os12g38270, LOC_Os09g36100, LOC_Os07g37400, LOC_Os09g24580,
LOC_Os01g09870, LOC_Os02g10290, LOC_Os04g23140, LOC_Os08g38910, LOC_Os12g07010, LOC_Os06g49480, LOC_Os09g33790, LOC_Os01g64090, LOC4338548, LOC_Os06g47200, LOC_Os07g42450, LOC_Os11g02240, LOC_Os01g10820, LOC_Os06g46435, LOC_Os01g62060, LOC_Os01g40670, LOC_Os01g59790, LOC_Os03g50970, LOC_Os02g50810, LOC_Os01g62850, LOC_Os03g11590, LOC_Os03g08480, LOC_Os03g03790, LOC_Os10g40730, LOC_Os03g46440,
LOC_Os05g39250, LOC_Os01g50870, LOC_Os01g05060, LOC_Os05g14860, LOC_Os03g09250, LOC_Os08g42370, LOC_Os03g13520, LOC_Os10g41470, LOC_Os01g22870, LOC_Os06g04699, LOC_Os11g37050, LOC4332359, LOC_Os05g11710, LOC_Os03g58480, LOC_Os02g08010, LOC_Os03g09060, LOC_Os04g58120, LOC_Os12g03960, LOC_Os08g40910, LOC_Os03g60260, LOC_Os07g07680, Os01g0320700, LOC_Os04g57550, LOC_Os12g26220, LOC_Os05g49020,
LOC_Os05g46490, LOC_Os08g37444, LOC_Os07g11060, LOC_Os10g33040, LOC_Os05g40950, LOC_Os06g48330, LOC_Os12g15470, LOC_Os12g14070, LOC_Os06g04950, LOC_Os03g62600, LOC_Os04g47310, LOC_Os06g43860, LOC_Os06g01390, LOC_Os06g17870, LOC_Os03g38950, LOC_Os08g06240, LOC_Os06g04230, LOC_Os01g12440, LOC_Os04g12970, LOC_Os07g49270, LOC_Os02g08440, LOC_Os09g26730, LOC_Os02g15900, LOC_Os03g13170, LOC_Os12g42230,
LOC_Os12g39090, LOC_Os05g40010, LOC_Os03g13200, LOC_Os01g62244, LOC_Os08g40110, LOC_Os06g36700, LOC_Os09g32670, LOC_Os02g05030, LOC_Os02g21300, LOC_Os01g44210, LOC_Os03g43650, LOC_Os04g59610, LOC_Os08g04840, LOC_Os01g35990, LOC_Os08g36480, LOC_Os05g33100, LOC_Os05g25640, LOC_Os03g20730, LOC_Os09g26420, LOC_Os07g38230, LOC_Os06g33880, LOC_Os03g60820, LOC_Os08g05890, LOC_Os03g43720, LOC_Os05g40820,
LOC_Os12g38150, LOC_Os01g60270, LOC_Os02g30810, LOC_Os01g01302, LOC_Os03g12350, LOC_Os01g59990, LOC_Os10g32970, LOC_Os10g36660, LOC_Os03g08250, LOC_Os06g09610, LOC_Os03g51479, LOC_Os08g02030, LOC_Os02g27360, LOC_Os08g44290, LOC_Os01g04020, LOC_Os04g44830, LOC_Os07g42200, LOC_Os09g20010, LOC_Os05g07940, LOC_Os05g05600, LOC_Os05g02880, LOC_Os02g03280, LOC_Os07g40290, LOC_Os05g06430, LOC_Os03g10340,
LOC_Os01g43870, LOC_Os01g11240, LOC_Os04g59550, LOC_Os02g50290, LOC_Os02g50940, LOC_Os03g60740, LOC_Os02g52180, LOC4345829, LOC_Os03g06580, LOC_Os03g63420, LOC_Os10g40410, LOC_Os08g37760, LOC_Os09g29310, LOC_Os10g05980, LOC_Os10g30450, LOC_Os09g04790, LOC_Os01g26920, LOC_Os05g38880, LOC_Os03g16230, LOC_Os01g60660, LOC_Os03g53400, LOC_Os10g34180, LOC_Os07g44650, LOC_Os06g46980, LOC_Os10g39770,
LOC_Os11g41130, LOC_Os12g32610, LOC_Os07g47620, LOC_Os12g36210, LOC_Os04g45200, LOC_Os08g28860, LOC_Os08g35190, LOC_Os11g05170, LOC_Os07g02000, LOC_Os05g09020, LOC_Os01g52110, LOC_Os01g51870, LOC_Os03g43910, LOC_Os01g59440, LOC_Os02g35640, LOC_Os05g07120, LOC_Os05g14240, LOC_Os04g58890, LOC_Os02g52250, LOC_Os01g60190, LOC_Os08g42390, LOC_Os03g55150, LOC_Os04g54564, LOC_Os02g56030, LOC_Os01g59690,
LOC_Os09g20350, LOC_Os02g35039, LOC_Os08g01859, LOC_Os03g61990, LOC_Os12g44020, LOC_Os01g54540, LOC_Os03g03720, LOC_Os01g72610, LOC_Os02g41670, LOC_Os01g72009, LOC_Os03g02390, LOC_Os02g02780, LOC_Os10g41710, LOC_Os07g31500, LOC_Os04g47220, LOC_Os03g04600, LOC_Os01g60740, LOC_Os01g74490, LOC_Os04g53210, LOC_Os04g59494, LOC_Os09g21740, LOC_Os06g22394, LOC_Os03g17790, LOC_Os05g35170, LOC_Os02g03700,
LOC_Os05g04550, LOC_Os09g35010, LOC_Os07g23570, LOC_Os09g20640, LOC_Os05g34210, LOC_Os03g61090, LOC_Os09g01000, LOC_Os01g55799, LOC_Os09g21250, LOC_Os06g06770, LOC_Os04g45900, LOC_Os01g06500, LOC_Os03g04020, LOC_Os07g37030, LOC_Os07g45260, LOC_Os02g02480, LOC_Os10g40490, LOC_Os04g57720, LOC_Os10g31330, LOC_Os04g51300, LOC_Os02g48870, LOC_Os10g41460, LOC_Os03g04470, LOC_Os01g57030, LOC_Os06g05390,
LOC_Os02g30320, LOC_Os06g04470, LOC_Os07g38170, LOC_Os07g13810, LOC_Os04g23820, LOC_Os04g42020, LOC_Os01g11160, LOC_Os01g15320, LOC_Os03g02960, LOC_Os10g08930, LOC_Os04g52260, LOC_Os06g06250, LOC_Os03g61150, LOC_Os03g37970, LOC_Os10g38920, LOC_Os07g47640, LOC_Os02g40680, LOC_Os02g47780, LOC_Os06g01690, LOC_Os06g02370, LOC9269429, LOC_Os12g03740, LOC_Os01g65520, LOC_Os06g45340, LOC_Os06g39708,
LOC_Os04g36859, LOC_Os09g19734, LOC_Os01g67860, LOC_Os08g39350, LOC_Os03g51640, LOC_Os06g39912, LOC_Os02g34250, LOC4339297, LOC_Os02g39580, LOC_Os10g21230, LOC_Os06g39750, LOC_Os07g41600, LOC_Os02g14480, LOC_Os03g05920, LOC_Os03g56060, LOC_Os10g42190, LOC_Os02g40880, LOC_Os05g05100, LOC_Os03g19680, LOC_Os03g44450, LOC_Os07g30170, LOC_Os01g19220, LOC_Os02g02130, LOC_Os09g39430, LOC_Os01g67500,
LOC_Os07g40000, LOC_Os03g56250, LOC_Os06g05470, LOC_Os10g02040, LOC_Os02g13260, LOC_Os03g59220, LOC_Os03g19280, LOC_Os08g42420, LOC_Os05g13940, LOC_Os04g38450, LOC_Os05g36110, LOC_Os02g08120, LOC_Os10g39780, LOC_Os11g02440, LOC_Os08g02640, LOC_Os11g24070, LOC_Os06g20320, LOC9270417, LOC_Os07g06830, LOC_Os10g39820, LOC_Os02g51030, LOC_Os09g25040, LOC_Os03g02070, LOC_Os06g21590, LOC_Os12g03110,
LOC_Os05g35540, LOC_Os05g31290, LOC_Os09g33670, LOC_Os05g07030, LOC_Os03g18580, LOC_Os02g40080, LOC_Os01g05670, LOC_Os05g44810, LOC4349341, LOC_Os04g37580, LOC_Os01g04370, LOC_Os04g30760, LOC_Os06g42000, LOC_Os12g29760, LOC_Os03g17180, LOC_Os02g46640, LOC_Os03g04440, LOC_Os06g19750, LOC_Os01g55030, LOC_Os02g04160, LOC_Os01g41610, LOC_Os05g45830, LOC_Os02g03100, LOC_Os05g01262, LOC_Os09g38110,
LOC_Os08g40150, LOC_Os07g01950, LOC_Os08g37670, LOC_Os04g21600, LOC_Os03g27290, LOC_Os05g50560, LOC_Os05g33300, LOC_Os11g44300, LOC4338802, LOC_Os01g62230, LOC_Os11g02350, LOC_Os03g09210, LOC_Os02g45200, LOC_Os08g07300, LOC_Os06g22380, LOC_Os07g30020, LOC_Os01g21590, LOC_Os08g06210, LOC_Os12g40560, LOC_Os03g23010, LOC_Os09g27960, LOC_Os10g40030, LOC_Os12g38910, LOC_Os07g02850, LOC_Os10g28610,
LOC_Os03g24580, LOC_Os04g54310, LOC_Os07g12910, LOC_Os01g02160, LOC_Os03g20700, LOC_Os07g39510, LOC_Os11g25860, LOC_Os02g45660, LOC_Os03g15930, LOC_Os10g35060, LOC_Os05g04510, LOC_Os04g28250, LOC_Os03g38790, LOC_Os02g57510, LOC_Os02g17534, LOC_Os01g14690, LOC_Os11g29700, LOC_Os11g26850, LOC_Os02g48480, LOC_Os01g11590, LOC_Os12g17830, LOC_Os06g50920, LOC_Os01g42410, LOC_Os01g37832, LOC_Os12g09640,
LOC_Os04g47120, LOC_Os09g16760, LOC_Os07g09600, LOC_Os01g68710, LOC_Os02g26794, LOC_Os01g25610, LOC_Os06g39590, LOC_Os01g11600, LOC_Os04g49940, LOC_Os01g61640, LOC_Os09g36200, LOC_Os06g30930, LOC_Os03g32499, LOC_Os02g10070, LOC_Os03g52690, LOC_Os02g48780, LOC_Os10g43050, LOC_Os07g44350, LOC_Os03g32270, LOC_Os08g01890, LOC_Os03g40930, LOC_Os01g58790, LOC_Os02g02840, LOC_Os01g22370, LOC_Os10g42650,
LOC_Os01g70950, LOC_Os09g37012, LOC_Os04g33940, LOC_Os02g48110, LOC_Os07g41360, LOC_Os03g05760, LOC_Os12g01680, LOC_Os03g48180, LOC_Os02g37420, LOC_Os01g14510, LOC_Os10g34520, LOC_Os04g48880, LOC_Os01g40760, LOC_Os04g31010, LOC_Os09g38910, LOC_Os01g46070, LOC_Os03g51160, LOC_Os02g47610, LOC_Os09g06719, LOC_Os07g05480, LOC_Os06g06780, LOC_Os05g37140, LOC_Os04g36040, LOC_Os07g37250, LOC_Os01g25560,
LOC_Os12g38360, LOC_Os06g07780, LOC_Os08g41290, LOC_Os06g34040, LOC_Os11g02290, LOC_Os03g57460, LOC_Os06g50650, LOC_Os10g25570, LOC_Os01g61080, LOC_Os02g03560, LOC_Os01g47770, LOC_Os04g44320, LOC_Os02g05930, LOC_Os03g59090, LOC_Os06g47130, LOC_Os07g13770, LOC_Os12g37060, LOC_Os03g16860, LOC_Os11g02424, LOC_Os01g49940, LOC_Os12g02200, LOC_Os03g57960, LOC_Os09g11480, LOC_Os12g04934, LOC_Os08g32850,
LOC_Os01g26664, LOC_Os05g28480, LOC_Os07g14150, LOC_Os05g24970, LOC_Os01g04450, LOC_Os07g09010, LOC_Os06g40090, LOC_Os02g36974, LOC_Os05g04170, LOC_Os03g04169, LOC_Os04g03164, LOC_Os07g32460, LOC_Os03g08500, LOC_Os03g52380, LOC_Os10g28230, LOC_Os02g07910, LOC_Os01g57470, LOC_Os03g08730, LOC_Os03g43760, LOC9267919, LOC_Os03g60360, LOC_Os08g14880, LOC_Os06g36160, LOC_Os10g02270, LOC_Os11g05240,
LOC_Os01g55570, LOC_Os01g63690, LOC_Os09g16910, LOC_Os11g02300, LOC_Os06g39718, LOC107276041, LOC_Os02g58440, LOC_Os10g31420, LOC_Os10g37660, LOC_Os10g36950, LOC_Os03g06250, LOC_Os12g39400, LOC_Os03g11100, LOC_Os06g44210, LOC_Os03g60880, LOC_Os07g09420, LOC_Os07g08030, LOC_Os02g39160, LOC_Os09g20630, LOC_Os09g11460, LOC_Os05g37060, LOC_Os11g12530, LOC_Os02g26404, LOC_Os07g48020, LOC_Os10g06510,
LOC_Os08g31090, LOC_Os03g28389, LOC_Os06g05034, LOC_Os07g34720, LOC_Os11g10590, LOC_Os03g15080, LOC_Os01g57960, LOC_Os01g72460, LOC_Os09g30340, LOC_Os06g51060, LOC_Os02g20540, LOC_Os03g40180, LOC_Os01g03060, LOC_Os09g07570, LOC_Os04g55410, LOC_Os12g02240, LOC_Os01g14670, LOC_Os06g39240, LOC_Os01g64730, LOC_Os02g44630, LOC_Os02g03860, LOC_Os02g42290, LOC_Os03g18560, LOC_Os11g23080, LOC_Os03g59320,
LOC_Os06g16250, LOC_Os10g39760, LOC_Os01g41900, LOC_Os04g41960, LOC_Os10g22590, LOC_Os07g47990, LOC_Os03g27450, LOC_Os01g24070, LOC_Os01g15310, Os09g0273950, LOC_Os02g55430, LOC_Os05g35800, LOC_Os01g21440, LOC_Os01g72950, LOC_Os10g21272, LOC_Os01g37980, LOC_Os02g44540, LOC_Os08g32130, LOC_Os01g70180, LOC_Os07g46340, LOC_Os05g37970, LOC_Os03g48960, LOC_Os12g21700, LOC_Os05g49410, LOC_Os09g00999,
LOC_Os11g47590, LOC_Os06g40720, LOC_Os02g30460, LOC_Os12g38640, LOC_Os03g57890, LOC_Os03g20630, LOC4341419, LOC_Os01g40280, LOC_Os01g18120, LOC_Os03g46490, LOC_Os10g26150, LOC_Os03g18130, LOC_Os09g35910, LOC_Os10g26990, LOC_Os06g48960, LOC_Os11g07100, LOC_Os02g37030, LOC_Os12g42200, LOC_Os01g08670, LOC_Os06g46450, LOC_Os06g38320, LOC_Os06g13870, LOC_Os02g51470, LOC_Os01g43080, LOC_Os03g10150,
LOC_Os02g40500, LOC4339433, LOC_Os09g24924, LOC_Os12g12850, LOC_Os08g29520, LOC_Os11g23824, LOC_Os09g34100, LOC_Os01g01720, LOC_Os04g51280, LOC_Os04g52504, LOC_Os05g39960, LOC9271669, LOC_Os09g07380, LOC_Os02g34410, LOC_Os01g63210, LOC_Os04g40180, LOC_Os04g32270, LOC_Os06g39875, LOC_Os09g10940, LOC_Os01g02200, LOC_Os12g32284, OsCslA6, LOC_Os02g42230, LOC_Os02g42320, LOC_Os12g36194,
LOC_Os01g57460, LOC_Os07g10256, LOC_Os03g52370, LOC_Os03g61340, LOC_Os01g37960, LOC_Os04g21710, LOC_Os07g08880, LOC_Os01g59100, LOC_Os03g17580, LOC_Os01g72940, LOC_Os03g02590, LOC_Os07g29640, LOC_Os01g41240, LOC_Os02g38200, LOC_Os10g38360, LOC_Os01g07530, LOC_Os02g57180, LOC_Os04g58250, LOC_Os01g49900, LOC_Os11g24610, LOC_Os05g41030, LOC_Os01g56310, LOC_Os08g45140, LOC_Os01g62190, LOC_Os01g54730,
LOC_Os12g37960, LOC_Os05g41370, LOC_Os02g06910, LOC_Os03g08280, LOC_Os08g07540, LOC_Os06g50070, LOC_Os02g47600, LOC_Os01g06740, LOC_Os08g43360, LOC_Os04g35300, LOC_Os04g58920, LOC_Os03g22370, LOC_Os11g31900, LOC_Os02g40830, LOC_Os02g49780, LOC_Os09g21770, LOC_Os03g02260, LOC_Os12g14220, LOC_Os03g07300, LOC4347520, LOC_Os12g07650, LOC_Os07g03730, LOC_Os11g02054, LOC_Os05g47890, LOC_Os09g10010,
LOC_Os03g57349, LOC_Os02g10510, LOC_Os04g09570, LOC_Os06g12230, LOC_Os06g46970, LOC_Os09g32510, LOC_Os05g33400, LOC_Os05g04470, LOC_Os11g35330, LOC_Os04g55650, LOC_Os01g45750, LOC_Os03g17084, LOC_Os02g12870, LOC_Os06g44034, LOC_Os03g58470, LOC4329169, LOC_Os05g03750, LOC_Os02g08260, LOC_Os03g56540, LOC_Os07g03170, LOC_Os04g16874, LOC_Os04g44600, LOC_Os01g10840, LOC_Os02g37254, LOC_Os06g51260,
LOC_Os06g50390, LOC_Os06g35480, LOC_Os03g11210, LOC_Os07g27870, LOC_Os12g05650, LOC_Os01g48760, LOC4339715, LOC_Os01g14790, LOC_Os04g47420, LOC_Os08g05964, LOC_Os11g11390, LOC_Os01g51410, LOC_Os07g05470, LOC_Os10g03440, LOC_Os01g11150, LOC_Os03g12990, LOC_Os03g47960, LOC9269046, LOC_Os02g33230, LOC4338296, LOC_Os02g43850, LOC_Os09g32169, LOC_Os05g33520, LOC_Os03g56670, LOC_Os07g43970,
LOC_Os06g50950, LOC_Os02g09960, LOC_Os08g31510, LOC_Os04g40910, LOC_Os03g52910, LOC_Os07g46750, LOC_Os01g01610, LOC_Os04g44910, LOC_Os06g49770, LOC_Os04g58900, LOC_Os06g02144, LOC_Os01g48750, LOC_Os07g37454, LOC_Os11g35020, LOC_Os02g56020, LOC_Os07g36600, LOC_Os06g38056, LOC_Os07g35380, LOC_Os03g59170, LOC_Os01g64470, LOC_Os03g58150, LOC_Os11g01600, LOC_Os10g28080, LOC_Os07g38960, LOC_Os02g35329,
LOC_Os01g17150, LOC_Os01g69870, LOC_Os01g37810, LOC_Os10g21396, LOC_Os10g37410, LOC_Os12g33120, LOC_Os02g43430, LOC_Os03g06120, LOC_Os05g45730, LOC_Os03g25050, LOC_Os08g04210, LOC_Os06g04240, LOC_Os05g32110, LOC_Os08g38900, LOC_Os09g36600, LOC_Os08g04250, LOC_Os04g46970, LOC_Os04g58280, LOC_Os06g02540, LOC_Os02g51500, LOC_Os04g54300, LOC4348650, LOC_Os10g03855, LOC_Os01g03144, LOC_Os03g07800,
LOC_Os06g44910, LOC_Os03g64320, LOC_Os10g08550, LOC_Os06g03640, LOC_Os05g03630, LOC_Os03g02780, LOC_Os04g33030, LOC_Os04g16680, LOC_Os01g35050, LOC_Os02g50350, LOC_Os03g49430, LOC_Os05g12481, LOC_Os12g37690, LOC_Os02g52450, LOC_Os02g02590, LOC_Os07g42220, LOC_Os12g03060, LOC_Os11g10510, LOC_Os03g53930, LOC_Os07g37550, LOC_Os04g55640, LOC_Os03g55820, LOC_Os10g37570, LOC_Os08g09340, LOC_Os03g48830,
LOC_Os08g09690, LOC_Os01g69050, LOC_Os09g36976, LOC_Os10g41400, LOC_Os09g32030, LOC_Os07g09150, LOC_Os06g49640, LOC_Os03g15460, LOC_Os04g52450, LOC_Os07g08460, LOC_Os01g55540, LOC_Os02g10310, LOC_Os03g36760, LOC_Os02g56560, LOC_Os10g39680, LOC_Os06g03690, LOC_Os09g20660, LOC_Os03g03450, LOC_Os05g48650, LOC_Os01g47330, LOC_Os01g16146, LOC_Os05g03590, LOC_Os08g33460, LOC_Os03g01320, LOC_Os03g10510,
LOC_Os02g44080, LOC_Os02g39360, LOC_Os02g40514, LOC_Os02g33140, LOC_Os02g46910, LOC_Os12g08090, LOC_Os07g09060, LOC_Os10g36260, LOC_Os04g53760, LOC_Os11g39650, LOC_Os04g53310, LOC_Os02g05330, LOC_Os05g16300, LOC_Os04g55520, LOC_Os08g01670, LOC_Os02g52290, LOC_Os01g47780, LOC_Os01g48360, LOC_Os01g43550, LOC_Os05g38170, LOC_Os03g32630, LOC_Os05g04700, LOC_Os10g25830, LOC_Os03g07170, LOC_Os04g35220,
LOC_Os07g28850, LOC_Os03g29260, LOC_Os02g57600, LOC_Os10g20470, LOC_Os01g01700, LOC_Os07g01870, LOC_Os05g34950, LOC_Os05g47650, LOC_Os03g50050, LOC_Os03g11230, LOC_Os11g47520, LOC_Os08g02120, LOC_Os11g10710, LOC_Os05g09740, LOC_Os07g44620, LOC_Os07g47780, LOC_Os10g42420, LOC_Os08g16810, LOC_Os03g10050, LOC_Os04g17479, LOC_Os01g70790, LOC_Os01g61044, LOC_Os04g52100, LOC_Os03g14730, LOC_Os04g03920,
LOC_Os07g02810, LOC_Os12g34524, LOC_Os02g52260, LOC_Os02g48980, LOC_Os04g42270, LOC_Os07g14650, LOC_Os11g47500, LOC_Os03g55310, LOC_Os01g70200, LOC_Os08g45210, LOC_Os07g48010, LOC_Os06g04460, LOC_Os06g50230, LOC_Os11g19100, LOC_Os06g31090, LOC_Os01g32350, LOC_Os03g20440, LOC_Os07g26440, LOC_Os06g39716, LOC_Os02g50374, LOC_Os11g13850, LOC_Os02g11870, LOC_Os09g28370, LOC_Os02g40040, LOC_Os02g44780,
LOC_Os05g05110, LOC_Os06g51240, LOC_Os03g02040, LOC_Os02g37930, LOC_Os03g10755, LOC_Os12g04204, LOC_Os01g45700, LOC_Os03g24160, LOC_Os05g29030, LOC_Os03g15340, LOC_Os05g22724, LOC_Os05g30500, LOC_Os11g01550, LOC_Os03g61200, LOC_Os05g16824, LOC_Os09g06770, LOC_Os08g29370, LOC_Os09g16520, LOC_Os02g42450, LOC_Os09g39940, LOC_Os01g36950, LOC_Os12g32180, LOC_Os09g29960, LOC_Os02g37330, LOC_Os12g21760,
LOC_Os08g37800, LOC_Os08g42030, LOC_Os02g28220, LOC_Os10g28050, LOC_Os03g63680, LOC_Os03g62340, LOC_Os01g73200, LOC_Os12g21710, LOC_Os08g04390, LOC_Os03g60580, LOC_Os06g07140, LOC_Os03g51930, LOC_Os08g37840, LOC_Os10g40590, LOC_Os02g31100, LOC_Os02g48190, LOC_Os03g10860, LOC_Os02g26720, LOC_Os03g48040, LOC_Os02g08380, LOC_Os07g05580, LOC_Os03g14450, LOC_Os05g02220, LOC_Os01g32780, LOC_Os02g09940,
LOC_Os08g39960, LOC_Os07g38090, LOC_Os01g28680, LOC_Os09g01690, LOC_Os04g40870, LOC_Os06g25294, LOC_Os03g43590, LOC_Os11g37960, LOC_Os02g36990, LOC_Os04g56590, LOC_Os04g54820, LOC_Os01g69120, LOC_Os09g28750, LOC_Os02g50730, LOC4339052, LOC_Os02g50240, LOC_Os01g71262, LOC_Os08g08360, LOC_Os08g01370, LOC_Os01g64120, LOC_Os05g03760, LOC_Os04g55240, LOC4337366, LOC_Os12g38000, LOC4331818,
LOC_Os04g52890, LOC_Os08g37680, LOC_Os08g44380, LOC_Os01g23620, LOC_Os03g17810, LOC_Os04g51880, LOC_Os12g40180, LOC_Os02g26430, LOC_Os10g30790, LOC_Os01g58890, LOC_Os04g52270, LOC_Os03g10210, LOC_Os09g22505, LOC_Os02g02700, LOC_Os10g32920, LOC_Os04g51780, LOC_Os05g12680, LOC_Os04g25740, LOC_Os09g33950, LOC_Os03g56300, LOC_Os06g36400, LOC_Os09g36850, LOC_Os08g27540, LOC_Os07g22504, LOC_Os04g44590,
LOC_Os08g39500, LOC_Os02g57010, LOC_Os02g47620, LOC_Os05g47730, LOC_Os07g07450, LOC_Os11g27540, LOC_Os03g02874, LOC_Os05g33700, LOC_Os06g38430, LOC_Os09g25290, LOC_Os10g41510, LOC_Os12g14110, LOC_Os05g08960, LOC_Os07g38840, LOC_Os10g38189, LOC_Os12g32230, LOC_Os09g05030, LOC_Os08g02410, LOC_Os01g72290, LOC_Os02g48660, LOC_Os10g39150, LOC_Os01g50700, LOC_Os02g42520, LOC_Os01g47660, LOC_Os03g21520,
LOC_Os02g22130, LOC_Os03g05260, LOC_Os01g01420, LOC_Os08g05830, LOC_Os07g48570, LOC_Os09g20220, LOC_Os09g31454, LOC_Os10g42100, LOC4343853, LOC_Os02g46440, LOC_Os10g38630, LOC_Os03g18070, LOC4340642, LOC_Os06g16420, LOC_Os09g07920, LOC_Os10g40520, LOC_Os01g71300, LOC_Os01g72130, LOC_Os05g30510, LOC_Os11g28600, LOC_Os11g12270, LOC_Os08g01380, LOC_Os07g24190, LOC_Os05g03150, LOC_Os07g39720,
LOC_Os10g25010, LOC_Os01g07200, LOC_Os07g37240, LOC_Os03g63999, LOC_Os01g58010, LOC_Os01g05970, LOC_Os06g12220, LOC_Os10g19919, LOC_Os07g25002, LOC_Os08g44950, LOC_Os08g40160, LOC_Os12g34012, LOC_Os03g45250, LOC_Os10g34020, LOC_Os07g37830, LOC_Os08g42850, LOC_Os08g37720, LOC_Os01g55549, LOC_Os04g02354, LOC_Os07g38290, LOC_Os02g53750, LOC_Os01g67054, LOC_Os01g66720, LOC_Os04g42430, LOC_Os08g03870,
LOC_Os01g70210, LOC_Os06g08670, LOC_Os03g58730, LOC_Os10g21418, LOC_Os05g04370, LOC_Os12g44380, LOC_Os06g47970, LOC_Os07g35300, LOC_Os11g38959, LOC_Os03g31510, LOC_Os06g07760, LOC_Os02g38060, LOC_Os06g35530, LOC_Os05g01250, LOC_Os05g26954, LOC_Os03g45920, LOC_Os09g19920, LOC_Os09g17740, LOC_Os09g17620, LOC_Os06g06470, LOC_Os06g13940, LOC_Os02g50600, LOC_Os05g09440, LOC_Os03g13750, LOC_Os01g72340,
LOC_Os02g55060, LOC_Os02g38240, LOC_Os03g03034, LOC_Os07g30800, LOC_Os11g06890, LOC_Os09g36860, LOC_Os09g35030, LOC_Os02g09460, LOC_Os06g13810, LOC_Os05g01970, LOC_Os07g43990, LOC_Os08g34210, LOC_Os08g44680, LOC_Os01g04620, LOC_Os08g27040, LOC_Os03g07530, LOC_Os02g03470, LOC_Os01g50910, LOC_Os04g50700, LOC_Os12g12115, LOC_Os10g10080, LOC_Os06g11290, LOC_Os01g46980, LOC_Os01g48370, LOC_Os03g56840,
LOC_Os01g01340, LOC_Os05g01490, LOC_Os05g33410, LOC_Os07g12890, LOC_Os05g51754, LOC_Os08g43560, LOC_Os09g21210, LOC_Os01g68580, LOC_Os02g41590, LOC_Os05g48220, LOC_Os02g30624, LOC_Os02g15750, LOC_Os05g10570, LOC_Os03g49480, LOC_Os10g42250, LOC_Os12g34124, LOC_Os02g51730, LOC_Os02g09590, LOC_Os05g28090, LOC_Os07g47660, LOC_Os03g33090, LOC_Os01g70190, LOC_Os05g38264, LOC_Os01g56930, LOC_Os01g51980,
LOC_Os02g10500, LOC_Os07g07470, LOC_Os08g43320, LOC_Os08g06480, LOC_Os06g48320, LOC_Os12g37880, LOC_Os02g48080, LOC_Os04g53230, LOC9270706, LOC_Os02g44320, LOC_Os11g47840, LOC_Os05g39320, LOC_Os10g20250, LOC4347521, LOC_Os04g37490, LOC_Os01g52730, LOC_Os10g33930, LOC_Os11g26790, LOC_Os04g12720, LOC_Os04g51160, LOC_Os05g02200, LOC_Os05g33380, LOC_Os12g41220, LOC_Os10g42540, LOC_Os01g71010,
LOC_Os01g66200, LOC_Os12g02080, LOC_Os05g22970, LOC_Os04g49460, LOC9267272, LOC_Os12g41110, LOC_Os01g53900, LOC_Os05g40890, LOC_Os11g40410, LOC_Os01g68950, LOC_Os09g39390, LOC_Os03g22340, LOC_Os02g52314, LOC_Os06g19690, LOC_Os07g39350, LOC_Os06g38660, LOC_Os04g49954, LOC_Os06g14190, LOC_Os05g05560, LOC_Os07g33240, LOC_Os04g58110, LOC_Os01g09080, LOC_Os03g26910, LOC_Os08g13920, LOC_Os06g15620,
LOC_Os05g04380, LOC_Os03g21664, LOC_Os03g55420, LOC_Os02g01360, LOC_Os04g38390, LOC_Os04g35240, LOC_Os05g38150, LOC_Os02g58640, LOC_Os06g10810, LOC_Os01g19800, LOC_Os07g37730, LOC_Os04g06590, LOC_Os01g36070, LOC_Os01g10580, LOC_Os11g39130, LOC_Os02g21040, LOC_Os01g47350, LOC_Os01g71770, LOC_Os12g36240, LOC_Os12g44390, LOC_Os03g57569, LOC_Os03g19650, LOC_Os04g32790, LOC_Os01g70710, LOC_Os06g49160,
LOC_Os06g06230, LOC_Os04g34970, LOC_Os05g25850, LOC_Os03g63950, LOC_Os04g02530, LOC_Os11g39254, LOC_Os09g10274, LOC_Os01g17470, LOC_Os02g28720, LOC_Os04g51190, LOC_Os03g47550, LOC_Os02g14059, LOC_Os01g02930, LOC_Os12g29400, LOC_Os06g02420, LOC_Os10g39700, LOC_Os11g01740, LOC_Os10g39420, LOC_Os09g31478, LOC_Os06g09180, LOC_Os08g06140, LOC_Os09g25590, LOC_Os02g54890, LOC_Os07g02460, LOC_Os06g09270,
LOC_Os09g37100, LOC_Os03g19940, LOC_Os07g49150, LOC_Os05g48890, LOC_Os10g31850, LOC_Os03g51700, LOC_Os02g51700, LOC_Os03g04260, LOC_Os07g43070, LOC_Os04g16830, LOC_Os04g36058, LOC_Os05g45100, LOC_Os08g33210, LOC_Os02g49340, LOC_Os03g18590, LOC_Os08g29570, LOC_Os02g37430, LOC_Os05g15230, LOC_Os08g45180, LOC_Os06g28950, LOC_Os03g41130, LOC4328428, LOC_Os05g33010, LOC_Os04g56730, LOC_Os11g04480,
LOC_Os02g07920, LOC_Os07g46800, LOC_Os05g46020, LOC_Os02g47810, LOC_Os01g42650, LOC_Os01g01295, LOC_Os05g46510, LOC_Os03g19930, LOC_Os02g07420, LOC_Os04g45910, LOC_Os02g13950, LOC_Os11g04210, LOC_Os05g06490, LOC_Os09g38070, LOC4328326, LOC_Os03g18740, LOC_Os01g57840, LOC_Os03g30430, LOC_Os04g57760, LOC_Os07g35540, LOC_Os08g12750, LOC_Os05g35740, LOC_Os08g40530, LOC_Os03g59060, LOC_Os09g20460,
LOC_Os10g42840, LOC_Os01g11910, LOC_Os02g38050, LOC_Os03g15920, LOC_Os01g54560, LOC_Os07g01990, LOC_Os11g31650, LOC_Os01g57740, LOC_Os03g15270, LOC_Os02g08370, LOC_Os01g65690, LOC_Os10g41410, LOC_Os01g73890, LOC_Os03g16220, LOC_Os12g13674, LOC_Os02g50340, LOC_Os03g24184, LOC_Os02g10780, LOC_Os04g41870, LOC_Os09g21710, LOC_Os04g49370, LOC_Os12g43130, LOC_Os12g33090, LOC_Os04g53740, LOC_Os12g07580

Cell type: root cortex, root
Plant Ontology: PO:0000258
